Relations of Homo sapiens LPIN1 in curated interaction databases, through Pathway Commons

LPIN1 interacts with AGRN (BioGRID) [PMID 29872149]; ATXN10 (IntAct) [PMID 32814053]; BTRC (BioGRID) [PMID 28049764, 28483528]; CDK6 (IntAct/BioGRID) [PMID 22094256]; COP1 (BioGRID) [PMID 37689310]; CSNK1E (BioGRID) [PMID 28049764]; CUL1 (BioGRID) [PMID 28049764]; DBH (IntAct) [PMID 32814053]; DCAF4 (BioGRID) [PMID 37689310]; DR1 (IntAct) [PMID 32814053]; DYRK1A (BioGRID) [PMID 30773093]; EGLN3 (BioGRID) [PMID 26972000]; FBXW11 (BioGRID) [PMID 25332235, 25515538, 28483528]; FLNA (IntAct) [PMID 32814053]; FOS (IntAct) [PMID 32814053]; GATM (IntAct) [PMID 32814053]; GEMIN5 (IntAct/BioGRID) [PMID 26496610]; GFAP (IntAct) [PMID 32814053]; GNB2 (BioGRID) [PMID 37689310]; GRB2 (IntAct) [PMID 32814053]; GRN (IntAct) [PMID 32814053]; GTF2B (IntAct) [PMID 32814053]; GTF3C3 (IntAct) [PMID 32814053]; HSF1 (IntAct) [PMID 32814053]; HSP90B1 (IntAct/BioGRID) [PMID 30021884].
LPIN1 interacts with HSPB1 (IntAct) [PMID 32814053]; HTT (IntAct) [PMID 32814053]; JPH3 (IntAct) [PMID 32814053]; KIF14 (BioGRID) [PMID 31586073]; KIF1B (IntAct) [PMID 32814053]; KIF20A (BioGRID) [PMID 31586073]; LPIN2 (BioGRID) [PMID 33961781]; LPIN3 (IntAct/BioGRID) [PMID 28514442, 33961781]; NFATC4 (BioGRID) [PMID 20385772]; NTRK1 (BioGRID) [PMID 25921289]; PIAS4 (IntAct) [PMID 32814053]; PICK1 (BioGRID) [PMID 33961781]; PPARA (BioGRID) [PMID 20385772]; PPP1CA (IntAct) [PMID 25593058]; PRNP (BioGRID) [PMID 36543142]; RNF11 (IntAct) [PMID 32814053]; SRC (IntAct) [PMID 32814053]; TRIM25 (BioGRID) [PMID 29117863]; TRIM67 (BioGRID) [PMID 36215168]; WDTC1 (BioGRID) [PMID 37689310]; WFS1 (IntAct) [PMID 32814053]; XPO1 (BioGRID) [PMID 26673895]; YWHAE (IntAct/BioGRID) [PMID 31980649]; YWHAG (IntAct/BioGRID) [PMID 28514442, 33961781].
LPIN1 is in a complex with AGPAT2 (CORUM) [PMID 25737955]; BSCL2 (CORUM) [PMID 25737955].